Lymphangiectasis
Rattus norvegicus, Rat Genome Database disease ontology annotations

A transient dilatation of the lymphatic vessels.

Identifier: DOID:9002335
Synonyms: Lymphangiectasia
Parent terms: is a lymphatic system disease
Child terms with annotated genes: Intestinal Lymphangiectasis (3); Congenital Pulmonary Lymphangiectasia (1)
Evidence codes: ISO sequence orthology

Genes annotated directly (1):
- Raf1 (Raf-1 proto-oncogene, serine/threonine kinase): ISO PMID:23391722

Further genes annotated to more specific terms (4):
Adamts3 Ccbe1 Fat4 Abca3
